Set: regulation of actin nucleation (GO:0051125)
Species: Drosophila melanogaster
Database: FlyEnrichr library GO Biological Process GeneRIF Predicted zscore
Set type: genes predicted for the term from their co-expression with genes already linked to it

Genes (99):
tay, gukh, nej, Taf4, Sos, Polr2A, zld, jvl, btz, ovo, scrib, Vrp1, H, rictor, E(bx), lin, Tnks, par-1, rno, AP-1gamma, JIL-1, Nup358, fs(1)h, ana1, Kdm4B,
milt, stx, Fancm, spen, Ranbp21, RhoGEF2, chif, wts, Ubr3, fab1, cup, sima, Girdin, hang, BRWD3, Usp7, Kdm5, kis, larp, Wnk, Afti, Mbs, fwd, Smurf, smg,
wisp, CycT, raptor, pps, cno, toc, mud, RhoGEF3, Nup153, Lrrk, osa, Bub1, bel, cmb, Pdk1, mask, Pi3K68D, Nf1, orb, east, Pcl, Vps8, hop, cic, lola,
Mrtf, mahe, twin, Topors, gig, sws, Slik, Capr, chb, Als2, Chd1, skd, Sec16, Sik3, bru1, lilli, ATP7, Gug, dom, Rbcn-3A, Cdc7, Jarid2, PDZ-GEF, Sirt1
